hsa-miR-4467
Homo sapiens, DIANA-TarBase v9

Targets supported by HITS-CLIP (5):
ADARB1, AMOT, CSK, MORF4L1, NUP93
